Organism: Mus musculus
Source: Gene Ontology annotations
Aspect: biological process
Evidence codes: IEA electronic annotation; IMP mutant phenotype; ISO sequence orthology

Genes annotated directly (4):
- Cntnap2 (contactin associated protein-like 2): involved in, IMP (part of locomotory behavior; part of social behavior; occurs in prefrontal cortex) PMID:28768803
- Gba1 (glucosylceramidase beta 1): involved in, IEA; ISO
- Pawr (pro-apoptotic WT1 regulator): involved in, ISO
- Rapgef4 (Rap guanine nucleotide exchange factor (GEF) 4): involved in, ISO

GO term: positive regulation of neuronal action potential
Any process that activates or increases the frequency, rate or extent of neuronal action potential.
Identifier: GO:1904457
Synonyms: up regulation of neuronal action potential; up-regulation of neuronal action potential; upregulation of neuronal action potential
Parent terms: is a positive regulation of action potential; is a positive regulation of transmission of nerve impulse; is a regulation of neuronal action potential
Regulates: positively regulates neuronal action potential
